# positive regulation of prostaglandin-E synthase activity (GO:2000363)

Organism: Mus musculus
Source: miEAA, GO Annotations indirect mature

microRNAs (5):
mmu-miR-377-3p mmu-miR-343 mmu-miR-207 mmu-miR-342-3p mmu-miR-3473c
